17922033
Homo sapiens, miEAA, miRBase Pubmed precursor

microRNAs (11):
hsa-mir-1178, hsa-mir-1179, hsa-mir-1180, hsa-mir-1181, hsa-mir-1182, hsa-mir-1183, hsa-mir-1184-1, hsa-mir-1184-2, hsa-mir-1184-3, hsa-mir-1185-1, hsa-mir-1185-2
